# Comp (cartilage oligomeric matrix protein)

Organism: Mus musculus
Source: RegNetwork

Targets (75):
Mir1903, Mir1906-1, Mir1907, Mir1931, Mir1971, Mir5127, Mir5136, Mir599, Mir6335, Mir6344, Mir6380, Mir6400, Mir6414, Mir6420, Mir709, mmu-let-7a-1-3p, mmu-let-7a-5p, mmu-let-7d-3p, mmu-let-7d-5p, mmu-let-7f-1-3p, mmu-let-7f-5p, mmu-miR-1196-3p, mmu-miR-1196-5p, mmu-miR-125b-1-3p, mmu-miR-125b-5p,
mmu-miR-141-3p, mmu-miR-141-5p, mmu-miR-1894-3p, mmu-miR-1894-5p, mmu-miR-193a-3p, mmu-miR-193a-5p, mmu-miR-1941-3p, mmu-miR-1941-5p, mmu-miR-195a-3p, mmu-miR-195a-5p, mmu-miR-1981-3p, mmu-miR-1981-5p, mmu-miR-200c-3p, mmu-miR-200c-5p, mmu-miR-208b-3p, mmu-miR-208b-5p, mmu-miR-221-3p, mmu-miR-221-5p, mmu-miR-222-3p, mmu-miR-222-5p, mmu-miR-3086-3p, mmu-miR-3086-5p, mmu-miR-31-3p, mmu-miR-31-5p, mmu-miR-330-3p,
mmu-miR-330-5p, mmu-miR-344d-2-5p, mmu-miR-344d-3p, mmu-miR-344f-3p, mmu-miR-344f-5p, mmu-miR-3471, mmu-miR-448-3p, mmu-miR-448-5p, mmu-miR-497-3p, mmu-miR-497-5p, mmu-miR-5129-3p, mmu-miR-5129-5p, mmu-miR-5623-3p, mmu-miR-5623-5p, mmu-miR-684, mmu-miR-698-3p, mmu-miR-698-5p, mmu-miR-702-3p, mmu-miR-702-5p, mmu-miR-7a-2-3p, mmu-miR-7a-5p, mmu-miR-875-3p, mmu-miR-875-5p, mmu-miR-92b-3p, mmu-miR-92b-5p
